Gene list: Familial primary localized cutaneous amyloidosis ORPHA:353220
Species: Homo sapiens
Database: Enrichr library Orphanet Augmented 2021
Set type: genes associated with a disease
Resource: http://www.orphadata.org/

Genes (102):
- PLOD2 (procollagen-lysine,2-oxoglutarate 5-dioxygenase 2)
- CAV2 (caveolin 2)
- DCBLD1 (discoidin, CUB and LCCL domain containing 1)
- CD109 (CD109 molecule)
- ITPRIPL2 (ITPRIP like 2)
- KRT7 (keratin 7)
- KDELR3 (KDEL endoplasmic reticulum protein retention receptor 3)
- TM4SF1 (transmembrane 4 L six family member 1)
- CAVIN1 (caveolae associated protein 1)
- SNAI2 (snail family transcriptional repressor 2)
- LAMB1 (laminin subunit beta 1)
- SPATS2L (spermatogenesis associated serine rich 2 like)
- CCN2 (cellular communication network factor 2)
- CHST3 (carbohydrate sulfotransferase 3)
- CRIM1 (cysteine rich transmembrane BMP regulator 1)
- CCDC9B (coiled-coil domain containing 9B)
- THSD4 (thrombospondin type 1 domain containing 4)
- WWTR1 (WW domain containing transcription regulator 1)
- FNDC3B (fibronectin type III domain containing 3B)
- MYOF (myoferlin)
- SERPINB7 (serpin family B member 7)
- CAPN2 (calpain 2)
- ITGA2 (integrin subunit alpha 2)
- PSORS1C1 (psoriasis susceptibility 1 candidate 1)
- PRSS23 (serine protease 23)
- ANXA2 (annexin A2)
- ITGA3 (integrin subunit alpha 3)
- EGFR (epidermal growth factor receptor)
- P4HA2 (prolyl 4-hydroxylase subunit alpha 2)
- EXT1 (exostosin glycosyltransferase 1)
- GPRC5A (G protein-coupled receptor class C group 5 member A)
- SYNC (syncoilin, intermediate filament protein)
- LOXL2 (lysyl oxidase like 2)
- GPX8 (glutathione peroxidase 8 (putative))
- NT5E (5'-nucleotidase ecto)
- S100A3 (S100 calcium binding protein A3)
- EMP1 (epithelial membrane protein 1)
- COL12A1 (collagen type XII alpha 1 chain)
- RAET1G (retinoic acid early transcript 1G)
- SRPX (sushi repeat containing protein X-linked)
- ITGB1 (integrin subunit beta 1)
- PTHLH (parathyroid hormone like hormone)
- SERPINE1 (serpin family E member 1)
- LY6K (lymphocyte antigen 6 family member K)
- PARVA (parvin alpha)
- RBMS2 (RNA binding motif single stranded interacting protein 2)
- ARSJ (arylsulfatase family member J)
- PLAU (plasminogen activator, urokinase)
- PROCR (protein C receptor)
- TNC (tenascin C)
- MET (MET proto-oncogene, receptor tyrosine kinase)
- SYDE1 (synapse defective Rho GTPase activating protein 1)
- LOX (lysyl oxidase)
- VEGFC (vascular endothelial growth factor C)
- EPHA2 (EPH receptor A2)
- LAMC2 (laminin subunit gamma 2)
- IGFBP6 (insulin like growth factor binding protein 6)
- SRPX2 (sushi repeat containing protein X-linked 2)
- NRP1 (neuropilin 1)
- PHLDB2 (pleckstrin homology like domain family B member 2)
- THBS1 (thrombospondin 1)
- ADAM9 (ADAM metallopeptidase domain 9)
- ITGBL1 (integrin subunit beta like 1)
- HRH1 (histamine receptor H1)
- S100A16 (S100 calcium binding protein A16)
- PTPN14 (protein tyrosine phosphatase non-receptor type 14)
- AHNAK2 (AHNAK nucleoprotein 2)
- AOX1 (aldehyde oxidase 1)
- DKK1 (dickkopf Wnt signaling pathway inhibitor 1)
- ARHGEF28 (Rho guanine nucleotide exchange factor 28)
- FKBP9 (FKBP prolyl isomerase 9)
- BCAR3 (BCAR3 adaptor protein, NSP family member)
- EHD2 (EH domain containing 2)
- KIRREL1 (kirre like nephrin family adhesion molecule 1)
- CCN1 (cellular communication network factor 1)
- NTN4 (netrin 4)
- FOSL1 (FOS like 1, AP-1 transcription factor subunit)
- ARHGAP29 (Rho GTPase activating protein 29)
- S100A2 (S100 calcium binding protein A2)
- AC013461
- SHC1 (SHC adaptor protein 1)
- KRT80 (keratin 80)
- IL31RA (interleukin 31 receptor A)
- FHL2 (four and a half LIM domains 2)
- UCN2 (urocortin 2)
- GPR39 (G protein-coupled receptor 39)
- F3 (coagulation factor III, tissue factor)
- CPA4 (carboxypeptidase A4)
- AXL (AXL receptor tyrosine kinase)
- LTBP2 (latent transforming growth factor beta binding protein 2)
- ASPH (aspartate beta-hydroxylase)
- FRMD6 (FERM domain containing 6)
- NNMT (nicotinamide N-methyltransferase)
- LAMB3 (laminin subunit beta 3)
- FN1 (fibronectin 1)
- CAV1 (caveolin 1)
- TGFBI (transforming growth factor beta induced)
- DCBLD2 (discoidin, CUB and LCCL domain containing 2)
- OSMR (oncostatin M receptor)
- FAM114A1 (family with sequence similarity 114 member A1)
- EVA1A (eva-1 homolog A, regulator of programmed cell death)
- SGMS2 (sphingomyelin synthase 2)
